Organism: Homo sapiens
Source: CellMarker 2.0
Tissue: Skin
Condition: normal

Marker genes (1):
- TP63 (tumor protein p63): experiment (PMID 32494013)

Cell type: Epidermal posterior cell, Skin
Papers: Hair-bearing human skin generated entirely from pluripotent stem cells. Nature 2020 (PMID 32494013)
